Organism: Homo sapiens
Source: Rat Genome Database disease ontology annotations
Evidence codes: IAGP association of genotype and phenotype

Genes annotated directly (1):
- SLC51B (SLC51 subunit beta): IAGP from OMIM

Disease: Primary Bile Acid Malabsorption 2
An autosomal recessive disorder characterized by chronic diarrhea, severe fat-soluble vitamin deficiency, and features of cholestatic liver disease. Caused by homozygous mutation in the SLC51B gene on chromosome 15q22. (OMIM)
Identifier: DOID:9002010
Synonyms: PBAM2
Parent terms: is a Primary Bile Acid Malabsorption
